regulation of translation at presynapse, modulating synaptic transmission
Sus scrofa, Gene Ontology annotations

Any process that modulates synaptic transmission by regulating translation occurring at the presynapse.

Identifier: GO:0099577
Parent terms: is a presynaptic modulation of chemical synaptic transmission; is a regulation of translation at synapse, modulating synaptic transmission; is a regulation of translation at presynapse
Aspect: biological process
Evidence codes: IBA biological aspect of ancestor

Genes annotated directly (3):
- FMR1 (Fragile X messenger ribonucleoprotein 1): involved in, IBA
- FXR1 (FMR1 autosomal homolog 1): involved in, IBA
- FXR2 (FMR1 autosomal homolog 2): involved in, IBA
